Organism: Mus musculus
Source: miEAA, miRWalk GO mature

microRNAs (7):
- mmu-miR-124-3p
- mmu-miR-19b-3p
- mmu-miR-26a-5p
- mmu-miR-301b-3p
- mmu-miR-451a
- mmu-miR-7b-5p
- mmu-miR-9-5p

microRNA set: GO0045746 negative regulation of notch signaling pathway
